# fructose 1,6-bisphosphate metabolic process

Organism: Candidozyma auris
Source: Gene Ontology annotations
Aspect: biological process
Evidence codes: IEA electronic annotation

The chemical reactions and pathways involving fructose 1,6-bisphosphate, also known as FBP. The D enantiomer is a metabolic intermediate in glycolysis and gluconeogenesis.

Genes annotated directly (1):
- B9J08_004928: acts upstream of or within, IEA

Identifier: GO:0030388
Synonyms: fructose 1,6-bisphosphate metabolism
Parent terms: is a organophosphate metabolic process; is a carbohydrate derivative metabolic process
